# CTCF

Organism: Homo sapiens
Source: Harmonizome dataset JASPAR Predicted Human Transcription Factor Targets 2025
Set type: transcription factor
Association: target gene-transcription factor associations predicted using known transcription factor binding site motifs
Measurement: association by computational motif search

CCCTC-binding factor (zinc finger protein). This gene is a member of the BORIS + CTCF gene family and encodes a transcriptional regulator protein with 11 highly conserved zinc finger (ZF) domains. This nuclear protein is able to use different combinations of the ZF domains to bind different DNA target sequences and proteins. Depending upon the context of the site, the protein can bind a histone acetyltransferase (HAT)-containing complex and function as a transcriptional activator or bind a histone deacetylase (HDAC)-containing complex and function as a transcriptional repressor. If the protein is bound to a transcriptional insulator element, it can block communication between enhancers and upstream promoters, thereby regulating imprinted expression. Mutations in this gene have been associated with invasive breast cancers, prostate cancers, and Wilms' tumors. Alternatively spliced transcript variants encoding different isoforms have been found for this gene. [provided by RefSeq, Jul 2010] (NCBI Entrez Gene Database, 10664)

Genes (2500):
KRTAP2-2, H4C15, TSPY10, KRTAP2-3, PLCXD1, H3C7, SRMS, FAM174C, CERS1, CSNK2A2, ZNF367, CD99, LRRC26, TNFRSF18, BCL11B, LY75-CD302, REPS1, CT45A8, POLGARF, STK39, LEPROT, NHLRC1, LTBP3, OPN1MW3, XXYLT1,
GRSF1, TVP23C-CDRT4, NPPC, NPIPA2, RORA, C1QTNF5, SCO2, STK24, SLC25A37, POLR1D, ILKAP, RAI2, SLC49A3, CRTAC1, TOM1L2, FA2H, RGS9BP, MMP28, SLC39A13-AS1, CD248, SUN1, NR3C2, F8A3, PRR20E, SLIT3,
FBXL17, RCAN1, GMEB2, DNAJC5, CNRIP1, TRMT61A, TMEM87B, SPPL2A, DOK7, RASGEF1A, KMT2A, EPX, NPTXR, LHFPL3, ANKRD44, PPAN-P2RY11, ETF1, KIAA2013, DSC3, TPGS1, STK4, DRC3, SPNS1, MYZAP, GFER,
UNC13D, LMNB2, FAM25G, SMIM29, ZFPM1, LRIG1, CORIN, TMEM187, HS3ST5, KCNK9, TAF4, SH3RF1, AQP12A, ADRA2C, AURKAIP1, TTC13, PRKCA, ST20-MTHFS, RBPJL, SEC14L3, MYO5A, CARD19, MAP6D1, DPEP3, TFCP2L1,
SLC25A2, GSTZ1, TMEM158, HSD17B4, ABCA2, RNF228, CAMK2G, MICAL3, MLXIPL, NPIPA6, ARV1, USP32, GDF7, IER5L, CYS1, PTBP1, KRTAP10-11, SEC14L2, PHF21B, LONRF1, CCZ1B, NUDT14, PTPRA, SERPINE2, CAMSAP1,
PRICKLE1, UCKL1, FYN, NSMF, CCDC169-SOHLH2, EXOC2, KRTAP10-5, ETNK2, ABCB10, DDTL, RNASEH1, GPRIN1, ST8SIA6, KIF17, IL9R, TXNDC16, GAREM2, DUSP12, FBXO44, USP48, STUB1, TMEM271, SQSTM1, ALPK3, ZFP41,
P2RY8, TERT, BOLA2B, NRG3, PLCB3, SUMO2, LRP5, PLPP4, SDC3, GTPBP6, GALNT10, ATP2B1, EPB41L4B, MAP3K15, CIMAP1B, KRT17, SLC6A8, SALL1, SLC25A13, ERLN, TESMIN, SLC22A23, ADCK5, NTN4, CTCFL,
PPP2R3B, PRPH2, TELO2, ZXDA, MMS19, SPAM1, HOOK3, MPST, PDE5A, ACTL9, MGAT4B, ATP9B, BRD1, RNF213, SLC6A4, POMT2, KRTAP10-1, CT45A7, CLSTN1, EIF4E3, PRKD2, MYMK, LMBR1, SEPTIN1, GBX2,
C1QTNF12, IGF2, PKN1, NSMCE4A, B4GALT1, SLC25A23, SLCO3A1, GDNF, PKP3, SLC24A3, MAP4K2, CNKSR3, NHSL1, UCMA, KCNK12, METAP1, TGFB1, FXYD6-FXYD2, GRHL1, ADRA2A, ANKRD13B, FOXF1, CIZ1, CMTM4, PRR18,
POU5F2, AP2A2, FAM110A, GRID1, RHBDF1, ARPC4-TTLL3, ITM2C, UBL4A, MSANTD2, ARL6IP4, AP5B1, HYCC1, EMC8, ADORA2B, PDZRN3, NID1, CFAP99, PROC, COMMD3-BMI1, TLE7, FGF18, METRNL, SLC25A35, ADPRS, GPR27,
RORC, SLC25A1, CEP104, MCAM, PTRH1, PIK3R1, NRARP, H2BC4, ZCCHC24, CDK4, ANKRD63, CTNNAL1, ING3, FMNL3, SKIL, EPOR, HS6ST1, PMEPA1, EEA1, RILPL1, APCDD1, TULP4, GRIK5, SCGB1C2, ZBTB44,
PDZD4, IHH, S100A9, SLC2A6, ERC2, PYDC1, PTPN3, PALM2AKAP2, GSG1L, CCDC87, MAN2C1, DOC2B, DOCK3, RTN2, TRAM1, ENAH, EPHB6, TEX2, RRP1B, OGFRL1, TMEM50B, NOTCH2NLB, LGALS12, KLRG2, MRPL38,
MEX3D, GALNS, CYTH3, ELFN1, SERINC4, PAQR6, KCNH8, RASEF, POU2AF1, CCS, KIF3C, TP53INP1, ENTPD2, RPUSD1, ESRP1, CHRM4, HID1, MOGAT1, PRDX5, KDELR2, RNF170, ARHGAP9, ZFTA, MRGPRF, TGIF2-RAB5IF,
SHOX, NDUFAB1, MACF1, HS1BP3, ZNF704, TMED7-TICAM2, DNER, CASKIN1, CDH22, KLF13, PGBD5, CPNE7, BRD10, CENPVL3, H3C13, RAB22A, ARC, NRG2, TSPY8, TSPY4, TSPY9, FNDC10, ASPNAT, CLUL1, TMEM120A,
MMP11, TSTD1, TMEM210, APRT, ICA1, CCDC85C, PDE4C, TSPAN2, FAM219A, PTPRE, ADAMTS8, MPDU1, MCM7, MIPEP, GCGR, HCFC1, CCNE2, FGFR1, KIF19, PAWR, CDC42BPG, ZNF83, MNX1, MYCBP2, DUSP3,
TIMP2, YBX2, VSTM4, LSM14B, RBM15, EEF1D, NR5A1, CABP1, NPRL2, THBD, FGF3, SCMH1, NOA1, SLC13A5, TP53I11, GSC2, FBXL13, LILRA6, EMILIN3, COLGALT2, IDH2, BACE1, CBX4, MCTP1, SOWAHC,
VSIR, KRTAP10-3, UNC5A, MMP1, POPDC1, CPLX1, PHGDH, SYCP2, SLC6A20, RAP2A, SMIM44, ATP2B4, MIA3, PEDS1, SH3KBP1, LAMA5, PEAK1, RHCG, RADIL, MROH1, CCDC71L, TOR2A, PDE9A, RAB11FIP1, FBXW5,
SYDE2, ZNF616, PACSIN1, NCOA3, PPHLN1, ADAMTS17, NKX1-1, ABCA3, FSCN2, INTS15, CAMK1D, GPX1, AZIN2, MEDAG, FRAT2, TRIM11, JAG2, GPR137C, DPEP2, MRGPRG, TXNDC5, NOXO1, SLC46A2, PSD2, CELF5,
LTB4R, CIDEB, KYAT1, FAM20A, KLF15, GPSM1, FZR1, DRD1, CARNMT1, DVL1, DIP2C, ENOPH1, MRPL40, EGFL7, NADK2, GALP, BORCS6, NINJ1, TMEM132D, FAM47E-STBD1, NUAK1, PCDH10, ULK3, SRRM5, BEX2,
ZNF442, TMEM179B, TMEM65, NLRP3, RNF208, WHRN, DDN, RCAN2, SIAH2, FAM53B, LIN9, GPR153, MEMO1, KRTAP10-2, ACY1, CHCHD10, TMEM250, ZNF362, PIK3R5, PATZ1, KANK2, HECW2, KCNK7, TTLL10, ARHGAP35,
CCDC154, PCDHA4, KCNT1, NFKBIA, ZNF423, CHERP, UBE2J2, PPP1R3G, ZBTB2, IRS1, CHRFAM7A, ADCY8, DACT2, MTA1, TRIM47, HACD1, ASCL2, IGSF3, CHD6, HBEGF, KRTAP4-5, ANKRD30A, COL4A1, METTL24, NECAB3,
PTPN6, FNDC11, GAL3ST3, FOXD2, RELA, NCOR2, FZD5, ANKRD62, ADCY2, PRR23B, GALNT15, PLD6, PXDN, FAM241B, NUBP2, ARL8A, YAF2, CORO1B, RAB11FIP4, PCOLCE2, TMEM276-ZFTRAF1, SS18L1, DNMT1, S1PR2, PEX10,
TBC1D3I, ABTB2, MOCOS, SLC39A4, TMEM131, TAFA5, MRPS34, ZFR, B4GALNT4, C8G, ATP7B, RNASE12, CRYBG1, TBC1D9B, KRTAP11-1, AVPR1A, GNPDA1, NPC1, RPS6KA5, KRT80, GET4, SLC7A1, ANGPT4, PRKCSH, PANX2,
FBN1, STX2, YDJC, NXN, PPP3CA, KLHL17, JAKMIP1, ACAP2, TBC1D4, CHTF18, EDN2, MFHAS1, UBTF, ZDHHC14, KRTAP10-6, POLR2B, ACTR1B, HNRNPC, PKDREJ, CYREN, LRRC75A, PDLIM7, TMEM229A, ACBD4, STON2,
ITPK1, ANO9, ARHGAP23, INSM2, PIP4K2A, FAM78B, POPDC3, ABHD1, SCT, NAALADL1, HNRNPDL, UXT, CACNA1H, TEAD4, NEFH, PTGER2, MPP3, HS3ST3A1, GRB10, AGAP1, RNF227, SPOUT1, EXT1, DGKE, GALNT9,
CELSR1, SMIM1, SCGB3A1, TNS1-AS1, ZNF185, MAP1LC3B, MAJIN, VEZF1, HOMER1, ZER1, IFFO1, NUCKS1, FEM1C, TMEM59L, NKX2-5, LRRC73, PPM1H, NKX6-2, KHSRP, FGFR3, NT5C1A, ARSA, SCNN1G, CALHM2, IPMK,
CATSPERQ, NYX, EPB41L2, POU3F1, HSF5, RANBP9, FAM78A, MOGAT3, PLD5, CEP43, ZNF319, BTBD17, PTPRT, KHK, NTHL1, ZXDC, CALML5, SFRP2, KCTD12, LPIN2, MYO10, PTGES2, ANKRD18B, RECQL4, KLF16,
MFGE8, LENG9, GALNT18, NETO2, KCTD11, SLC19A1, MALL, BTBD1, ANTKMT, NPRL3, RIPOR3, CORO2B, FN3K, TBX2, CTXN1, ASPDH, JOSD2, HSPG2, HSD3B7, CYP24A1, MRPL23, GLUL, SAP25, MYO1E, SUSD1,
FGD4, NOC2L, ZNF746, DNAJA4, PPARD, FZD9, BTG3, ITSN2, HEG1, SFTPA2, AK1, CDKN2D, LPAR1, KLHL34, TAX1BP3, IGF2BP2, SLC52A2, MCAT, PHOSPHO1, MBLAC2, APCDD1L, SLC15A4, PRKCZ, PKMYT1, AGRN,
FBXW4, SRRM3, DUS1L, KRTAP4-4, RNASEH2A, HERC3, PWWP2B, CREB3L4, ENKD1, TMEM185B, CHD7, MESP1, SEMA5A, APOE, ALG11, APOO, SPIRE1, BAIAP2L1, FGF4, PAG1, RARRES1, PITPNM1, RPL15, ONECUT3, PROB1,
FOXO6, LRRC14, PURG, WRN, LTO1, POTEF, CCER2, TMEM171, VPS72, LRP12, ADNP, FLII, KCNG3, GSPT1, RRBP1, CDC34, STX16, GNG14, FCHSD2, ROM1, SYT7, PLA2G10, HEBP1, LEMD2, KDSR,
ANKRD16, ZNRF3, ADSS1, ZNF57, CDAN1, SH3PXD2B, AK8, TYSND1, MYO19, HOXA13, EGLN2, TNFRSF13C, TP73, UPP2, VTI1B, PLEKHD1, MINDY4, ATP9A, FAXC, VSX1, TCERG1L, ZNF512B, FRMD5, TMSB15C, SOBP,
MUSK, ZNF469, CFAP73, ADD2, DOCK6, KCNN3, CITED4, FAM236C, SCRIB, IQSEC2, PRR22, GOLT1A, GAD2, EDRF1, LRRC38, CDH15, R3HDML, DEXI, PLXND1, CDKN2AIP, ZG16B, INTS12, DUSP13B, SPPL3, MZT2A,
SZRD1, KCNQ3, NBEAL2, XPNPEP1, GTF2IRD2B, RHBDL1, PDE8B, TARBP1, SHROOM1, AVPR1B, NPY4R2, IL17REL, CSNK1G2, ABI2, WNT3A, SLC7A6, NPIPA3, GLIPR2, WDR6, MAN1A2, LPAR3, CBFB, CTNS, CENPB, PCBD1,
CCBE1, KRT16, KIAA1549, LRP11, EGLN1, DESI2, GNG13, NCKIPSD, CSGALNACT1, RIPK2, GNPNAT1, ASB13, SREBF1, LNX1, RNPEPL1, TPR, PXMP2, PIP5KL1, GCH1, GATA5, MARCHF3, KIF1B, SLTM, GVQW3, FZD4,
USP42, PAH, PASD1, AFF4, TMBIM1, EEF2KMT, ATP5PD, RNF103, INTS1, SH3D19, TALDO1, SORCS2, PDZD2, RGS19, PWWP2A, ZFAND5, PRNP, ZNF260, SGPP1, ANGPTL8, PIKFYVE, ST6GAL2, PDGFC, NBPF10, TMEM18,
MYO1G, LRRC37A3, SLC33A2, GPR12, CDC42EP2, OPLAH, EBF3, R3HDM4, CCSAP, TRAPPC2L, EPHB3, IPO8, AAMDC, ATP6V1E2, NAA10, MTCL1, KCNA3, UBALD1, NPDC1, ERBB4, MCF2L2, UBE3A, RHEB, TPRX2, GSTT2,
MCFD2, SEMA7A, BRAT1, NCOA1, TCIRG1, SCN9A, ZDHHC21, ATP11A, WASF1, GSE1, TAGLN2, TAS1R3, SLC22A17, CDH2, SYBU, BCAP31, NOL10, MFSD6L, DOCK9, VAMP7, EMC6, ANKRD30BL, EIF3A, PRR35, PEMT,
APOB, TSR3, FIGNL2, WNK4, ESAM, PLXNB2, AKR1B1, XKR5, NKAIN2, SNX5, ABHD14B, TSPAN31, GNPTG, MOXD1, SLC16A3, CDK9, CENPVL2, ENTPD4, ELAPOR2, CDK13, DLG5, GAB2, PSMA7, CPA1, ELOF1,
MEGF9, DDX54, SEMA3D, SLC25A6, MEIS3, B4GALT5, ZCCHC14, POLR3H, OR13J1, MTMR9, PLXNB3, ANKRD36, TSPY2, GGCT, KCNC4, CASP6, PLIN3, PITPNM2, OBP2B, ZNF10, MIF4GD, PPIL6, PPP1R12C, ACER2, KRTAP4-6,
BUB1B-PAK6, FAM110C, MMP17, SLC12A2, MEFV, ZBED1, DHRSX, MSTO1, ZKSCAN2, CRAT, ADAM19, GPR135, UNC119, MYCL, NACC2, MICALL2, RICTOR, SYNJ1, RRAD, CT45A10, FANK1, DHX32, DCAF11, TBKBP1, NRTN,
ERGIC3, PPP4R3A, WIF1, VGLL3, PGLYRP1, MED14, SLC30A1, PDGFB, INO80D, ADI1, DNAAF9, EHMT2, MUC5B, SCAMP3, CD93, REEP5, CNOT6, FBXO42, KCNK4, KANSL1, SLC9A7, WDR97, LKAAEAR1, PILRA, HS3ST6,
KMT2B, GPR108, CCNK, TNFRSF1A, AFG3L2, PPP1R9B, TMEM245, NR0B1, ATP8B1, TMEM278, GLDC, KAT6A, ADRA1A, RNF24, BMP7, CHKB, RHOD, FXYD3, SPESP1, NDST2, TIRAP, TTC31, ACTR3C, NGB, SOCS1,
PEDS1-UBE2V1, UBTD1, THSD8, PRPSAP1, JAK1, SHC2, THAP12, CBFA2T3, BMP8A, QDPR, PPP1CA, TRIP13, GAS1, PRKRA, ADM5, ZMIZ1, POLE, EML5, CHN1, STON1-GTF2A1L, UBE2L3, ATL3, LINGO3, SLC66A2, GPR26,
STAC2, ARL4C, SRPX, GRIK3, ADAMTS2, RYK, ANO1, MELTF, SIRT7, PGLYRP4, RTL6, TGFBRAP1, KIAA1671, IRX6, ARHGAP12, ASB1, PEX6, CD99L2, CMIP, NOL4L, FOXD1, ABHD15, RGS10, RUVBL2, AFDN,
ANKRD50, PYGO1, MYBL2, CIB2, IDH3A, IRS4, MSI1, LNX2, BACE2, ASAP2, NUDT19, BRF1, MCIDAS, FGFBP3, ADGRL1, TEX28, TKTL1, IFFO2, OPRL1, RMND5A, CAMKV, FLOT2, GABRD, MAPK12, C1QTNF8,
ABCC4, RPS2, ACVR1, PGAM4, CCDC188, NEXMIF, PHLDA1, ZNF804B, PGAM5, BEND7, PLEKHA6, SLC25A15, PINX1, PARD3, PLEKHH3, IGLON5, ST6GALNAC4, PKD1, PFN3, VIL1, KNOP1, HES5, SYNJ2, JUND, KDM2A,
VARS1, CTSD, VAV2, TMEM253, RANBP1, TXNDC11, DRGX, PIGQ, NHLRC4, CDH23, ATP2A3, NRAS, TUSC1, PRDM5, IL10RB, B3GALT6, COL18A1, DOCK7, AQP12B, PRSS22, JAZF1, CDC25B, NKX2-4, TPT1, JRK,
CCDC166, LONP1, MAMDC4, TBC1D3G, FHOD1, GPIHBP1, TMEM238, CEND1, DAZ1, GATD3, NUDT8, ASDURF, ASTN2, RNF7, ARHGAP45, WDR27, TMEM163, TMEM132C, UACA, OGFR, BIRC7, GOT2, IRF2BP2, CCDC187, CCDC92B,
MAPK10, KRTAP4-3, TTC9B, ZC3H7A, FXYD7, GUSB, RIOX2, KIF21B, CPSF1, INS-IGF2, INS, TIMCC, LSR, KRTAP16-1, RAPGEF2, CFAP251, PYURF, PIGY, DNAJC1, LRIG3, SLC16A10, RNF103-CHMP3, HPCAL4, NDUFA13, SARAF,
CTNND2, SF1, ATAD2B, PPP1R13B, ANKRD34B, TMEM54, FLNB, KCNB1, APPL2, ANAPC1, PSAPL1, PTK7, PSMG2, KLK10, PIWIL1, PIPOX, PNMA6F, FAM135B, RSAD2, WWC2, TSPAN32, MLH1, MAP2K2, CLSPN, CD8A,
NOVA2, CACUL1, ARHGAP22, MYNN, DLGAP3, FAM163A, DTD1, SETD3, GATA2, RGMA, CD7, CDPF1, MYH9, ATP5MC3, ZNF891, CD58, CEP112, LGI2, TM9SF3, IRAK1, PARD6B, ATRNL1, FAM20C, PLEKHN1, KCTD8,
COMTD1, SCX, TBC1D26, CARD11, SYCN, FAM171A2, TUBGCP5, PDLIM4, ADAM33, SHARPIN, PJVK, FAT1, SRCIN1, TPPP3, RAPH1, CIAO3, CREBBP, PLCD3, CORO2A, TRIM25, ODR4, NANOS3, DISP3, ZDHHC18, PFN1,
CIAO1, PTEN, VOPP1, TMCO1, GMNN, NUDT22, MDGA2, ACTL10, GPS1, TMEM200B, ACD, PIM3, REEP1, ARL3, SFXN2, WDFY3, ZNF232, RASGRP2, IGLL1, PCSK7, TIGD5, LCAT, WNT1, USP27X, CD24,
PRR23A, CERS6, PPP1R3D, TOP1MT, ABCD1, RNF217, BCL7C, CENPX, WDR38, SEPSECS, GRIN3A, SLC6A19, TNFRSF25, ZNF511-PRAP1, RBMS1, ACAA1, FAM199X, PHF19, CEBPB, FBH1, FAM169A, PARP3, CAVIN3, CYB5R1, SND1,
AKAP5, ARHGAP4, SFRP5, FAM131C, ZNF277, AJM1, PDGFA, KMT5B, SGSH, SLC5A3, SMPD2, NRL, MXD4, PHPT1, NF2, SLC47A2, AGPAT3, PLCE1, HECTD4, FOXC1, QSER1, ZNF787, NKD2, MTMR4, TRABD2B,
CDC40, KHDRBS3, GFPT1, LRRC58, ZNF777, ZFAND4, CACNA2D3, ARID4B, DPY19L1, SMIM10L2B, GINS1, SLCO4A1, NOC4L, IKBKE, PDS5A, EOMES, TEDC2, NLRP2B, PPP1R3B, BMP1, GSC, HIBADH, MNT, GAS6, ZNF652,
MOAP1, LYSET, CHRAC1, DUT-AS1, REV1, PPP1R12A, ZNF250, C1QL3, NANOS1, YARS1, GABBR2, TRAF4, GNA14, KCNE5, SLC2A4, ACVR1B, UXS1, B3GLCT, SALL3, SLC30A8, STYXL1, SLC12A8, ENG, PRICKLE2, JKAMP,
L3HYPDH, SLURP2, RGL3, BATF3, PPM1J, SPMIP4, DIPK1C, KLF4, KLHL29, PTPMT1, ZYX, GUCY1A2, SEPTIN11, ANK1, SPAG4, IRX4, RAP1GAP, CHURC1-FNTB, TAF5L, MRPL41, SFTPC, TASOR, PRSS12, SLC35G3, PCDH8,
TBX6, PTPRN2, PPP1R14C, UBQLN4, ULK2, ZBTB39, ATG4B, THAP4, PTPDC1, PRSS50, COL27A1, SUSD4, AMIGO3, CDC42EP4, SLC18A2, CSAD, RANBP3, NCAPD3, ASCL5, SLC2A13, KIF1C, SLC38A1, GLYAT, COL16A1, SIX5,
SH3RF3, RPRML, RSF1, JSRP1, GZF1, FBXO10, TBX21, UBE2F, SLC26A8, GPS2, NTAN1, YY1AP1, FAM120B, CDNF, MBD4, GLIS1, QRICH2, FZD7, SSH2, FXR2, CYSRT1, DLGAP4, KIF20B, PITPNM3, CAPRIN1,
TSPOAP1, VAPA, SULT1C4, PIEZO2, CCM2, ALX3, TPPP, CRIP2, ASAP1, CRB2, FLNA, LMAN1, CNNM1, MISP, ENTREP2, MAP2K3, GGT5, USP22, EN2, DNAJB14, METTL21A, AVPI1, NKX2-8, EEF1AKMT4-ECE2, CC2D1B,
TRPM2, TUBB2A, GJC2, FAM217B, HPS1, EFNA5, ZNF395, IBA57, BPIFB3, TMEM14A, NPW, CALY, DAZ3, AMH, ZDHHC7, DUSP9, ZNRF2, MTMR10, GCHFR, DIDO1, MYO1D, TSSK6, SETX, MSL3, FAM246A,
TDRD9, ADAMTS5, MMP23B, TSPEAR, CLCF1, LIF, CCDC142, MAGEL2, SLC30A4, H2AX, RPS6KL1, MUTYH, WT1, RAB6A, SLC30A2, RNF175, ADGRA3, IRX1, SPATA2L, TJP3, CCDC88C, ZNF280B, NUTF2, CSRP1, RIN3,
KRTAP4-11, PLEC, DENND4B, SLAIN2, ACSF2, ANXA11, STRN4, LRRN2, MIER2, ANKHD1, ZNF736, PRDM10, MAP7, TRAF6, KLF3, DNAAF2, TMEM233, RAPGEF1, CAMK2N1, TRPM5, PDIA2, ANKH, ADAM12, SCAF1, SH3GL2,
PSMB8, GPR146, THOC6, WIZ, FBXL14, CRELD2, KLF14, KLF11, MAPK1IP1L, KRTAP12-1, DNMT3A, HELZ, ITGA11, SLC44A3, DRC11L, RAB32, EDARADD, FAM76A, USP12, AEBP1, SPDEF, PRKD3, MEX3A, D2HGDH, MTSS1,
TMEM25, EPM2AIP1, PHACTR3, METAP2, EFNA3, SLC37A3, PSENEN, CPXCR1, TCF20, PRR23C, PTCHD3, TTC34, TRIM4, AGRP, TTC19, TCF25, USP49, STBD1, CENPS-CORT, COA8, FAM240C, PID1, CACNA2D2, BRICD5, NYAP1,
SERPINA2, CD164L2, RAMP3, RBM38, BTBD6, TAS1R1, MYL9, SCGB1D1, CAPZB, PGP, ADGRG5, FIGLA, ACTG1, NPHS1, CDON, HHEX, BRD9, CEBPA, NEMP1, ISOC2, NCS1, MAN1C1, WFIKKN1, COL5A1, HDDC3,
ARFGAP3, MRGPRE, TMEM52, CCNYL1B, EIF3G, TRAF3, MCRIP1, CALCR, EZR, SESTD1, RALGAPA1, ATXN2, SCAI, NES, HTR6, EFNB2, SLC35F6, CENPA, NKAIN1, TMEM170B, DIP2A, FCHSD1, POTEB3, COL4A3, SYT6,
SYNGR4, CHST1, WAPL, LLGL1, PTGER4, MYL11, TUT4, SYNC, ACAA2, EPPK1, CERK, CPNE1, VSTM2B, MFAP4, SYTL4, ELOVL1, NR2F6, SLC60A1, SNX18, FGF20, MSANTD3-TMEFF1, PIGU, FAM227A, HSPA14, RASGEF1C,
MSANTD7, SLC26A5, KCNQ1, RPL7, PNMA3, TRIM14, N4BP2L1, NHEJ1, PMPCA, ENTR1, NT5C, TMEM266, IER3, PLCG1, TNFRSF11A, CHDH, RHPN1, CDYL2, PRDM16, ARF3, FAM237A, ZDHHC4, LMTK1, POGZ, SSH1,
NXPH4, PNMA6A, ZNF443, NEURL2, CYB561, FGF8, EIF4H, SHISA7, NCOA2, SMIM8, CSTB, KLK8, PCIF1, SOAT2, LRRC4, CPOX, ODAD3, PGR, LRFN1, DCXR, TMEM40, STARD7, SETD5, COL20A1, TNFRSF21,
DND1, MTUS1, FBXO33, SUV39H2, CDC42BPA, TET3, HOXD8, BACH2, HECA, MATN1, LZTS1, FLT3LG, HES6, DIPK1B, AFAP1, P4HB, ZNF554, NKX6-3, NMT2, KANK3, NCBP2AS2, RGS17, SLC35E4, TTC7A, CD164,
SKP1, MCUR1, GPRIN3, OTOP3, UBR4, H2AC11, PTPRCAP, DYRK1B, VPS16, COTL1, KCNG2, ABLIM2, NCMAP, CLPTM1L, CCSER2, ZIC5, RAB3GAP2, OTUD7A, NTF4, PCDH11Y, ARL17B, RRAGD, PSIP1, CKB, RIMS3,
USF1, OSBP, GFOD1, CARM1, DYNC1LI2, LPCAT1, PGPEP1, RASA3, EIF4G3, PHETA1, OCIAD2, MFSD2B, CAPRIN2, GAS2L1, BAD, RFPL2, COL23A1, TREX2, B3GALNT2, MYO18A, DNASE1L2, SMAD2, DNASE1, FAM131A, RBM24,
ISG15, ALK, CAMK2N2, IL2RB, CLU, DGKI, SNRPD2, ADCY5, EPHA6, CEP72, PRSS21, ZNF274, KDM6B, PIK3R3, CLCN2, RSPH6A, GNAT1, GPR157, MOB3B, PTTG1IP, SUSD2, TMDD1, ABHD17B, BCAM, TMEM185A,
RGPD3, ADAM10, SDK2, STX1A, RASSF3, GADD45G, GPR152, LMO1, HYAL2, GDF6, PLA2G3, REV3L, MARCHF10, NECTIN4, TUBB4A, CABP4, CRY1, TRIM62, KIAA1755, SYNGR3, MMP21, DRAP1, LRRC8E, ATP2A1, USP6NL,
GPR20, CFAP97, ZNF212, PKNOX1, ADAMTSL4, IGFBP5, MAFG, SNX7, SLC25A34, TUBB3, LATS2, PRXL2C, GIPC1, SMARCD2, DDX59, ZMYND19, SYT2, TRIP10, HAPSTR1, SSH3, KLK6, RTP4, PYCR1, KLHL33, KRTAP5-11,
IGFN1, FCHO1, S100A2, APBB1, ATP6V0C, NCALD, DMTN, MUC6, ZNF697, LYSMD4, ZBED3, OTUD4, METTL8, LRRC14B, TPST1, NFAM1, SLC12A7, NR1H2, OVOL2, ST6GALNAC2, AJAP1, HOXD13, SLC2A4RG, FMR1, PHTF1,
PTK2B, LEFTY2, DHX34, GNB1, FXYD4, RNF224, OSTF1, GAS7, DCUN1D5, TRIL, EDEM3, CST2, B3GNT8, TBXA2R, INPP5A, TMEM127, NXPH3, RAG1, UNC13A, MYOM3, NTRK1, S1PR5, SHE, PPM1G, SAMD11,
WIPF1, ARHGAP32, KNDC1, RAVER1, DIAPH1, CIMAP1D, SRGAP2, TNNI3, WDR47, ATOH7, FUCA1, SLC22A11, FZD8, WTIP, RNF186, PTK6, NXPH2, NDUFA10, KIFC1, MACROD1, THEM6, DLL3, CXCL14, RC3H1, RGPD6,
PAIP1, DOLPP1, SH3BP2, SLC25A40, REL, SEPTIN3, UBR5, FBXO17, MMRN2, EFS, ARL2, WARS2, ERFE, DHX58, MXRA7, SLCO1A2, OBSL1, ARHGEF16, CCDC69, KLHL21, IPO4, PLXNA3, CCT8L2, ADSS2, DGKZ,
CARD16, GPRC5C, NT5DC3, CLDN9, SOCS3, MZT2B, SIGMAR1, TRPT1, MYO7A, PRKCQ, CCDC102A, AKAP8L, SLC9A3, LZTR1, PABPC4L, LMNA, GAB3, SHANK1, ASB6, PIGZ, GALNT12, MAP3K1, BID, SPTBN5, SHISA2,
RAX, FAM246B, HCN2, LAMC3, ALG12, TIGD7, SLC35D3, CLASP1, RUFY4, GNS, TBC1D30, CA2, FRMPD1, XYLB, ZC3HAV1L, SEMA6B, PPIE, DPF1, HDAC4, CPAMD8, ADAP1, MIEN1, SMIM5, TMEM129, OBP2A,
CABP2, PTPN14, SSU72, ANO10, ELOVL2, ANKRD9, GRIK4, STRN, MRPL13, SAMD4A, DDX51, DENND1B, A4GALT, CYB5R3, SERPINB9, CYB5D2, ITGA5, FBXL6, PANK4, RABAC1, ARRDC1, SHISA6, FAM133B, TFRC, FBXO11,
NAPSA, CUL3, ZBTB34, SP3, PCDH11X, EPHA1, HMG20A, CHRNB4, RPN1, LRRC47, GPHA2, IFT70A, KREMEN2, NWD2, UCP2, PHC2, FBXL20, TESC, RAB12, EMP2, CCDC146, KCTD7, CNNM2, RABIF, ARHGEF4,
PIK3C2B, HS3ST1, TAF5, ESPN, CROCC2, PNCK, BCL11A, AK3, ADAMTS16, IGFBP7, F13A1, GALR2, XKR6, HNRNPF, LAMA2, RTL5, RILPL2, MAPK8IP3, SEPTIN6, PANK2, TM6SF2, MLLT1, GPR143, SHROOM2, PLEKHH1,
TUBA3C, ZNF687, THEM4, TTL, RRAS, OVOL3, ANKRD52, UBAC1, HTR1D, PPY, AQP6, ZFP36L1, CHAMP1, MYO3A, CCNI, SPINDOC, THAP7, MYDGF, XYLT1, RPH3AL, AJUBA, UPK3A, POLDIP3, MTDH, PRKAA1,
SLC9A2, POU4F2, TBC1D10B, GAS2L2, PCDHB16, TRIM46, TTC21B, ZNF160, PARVA, TMED5, LAMA1, DONSON, ATP13A1, FYB2, BMP2K, KEAP1, SYCE1, BOLL, HGFAC, ASPG, PIP5K1C, MYO5C, OR11L1, PAX8, OR51S1,
PRDM15, KATNAL1, ACOT4, DENND10, CHRND, NUTM2E, KSR2, BAIAP3, HDAC5, ETFDH, KIFC2, SIM1, IFNLR1, ANKHD1-EIF4EBP3, GNA13, SMCO4, HOXA4, FAM50B, MAPK9, SVBP, POLG2, SLC25A51, GH1, ADRB3, EHMT1,
PRDX2, TRIM71, KCNK16, BCAR1, FREM3, EMG1, PRKCE, KLF10, CNNM4, DIABLO, DRC4, ZNF835, STRN3, CXCL12, TCAP, ECHS1, PHF13, DOCK4, PDE7A, ZNF598, TOLLIP, BRMS1L, TUBB8B, EIF2AK2, CBLN3,
SNAI3, TLE5, FAM90A26, TRAPPC10, HOMER2, TDRD7, ELOVL4, EML3, B3GAT1, ALX4, KLF6, PI4KA, DGCR2, PYGL, COPS9, TMCO4, CCDC24, CREG2, NOM1, THSD7A, ZMAT1, ANKRD10, ATXN1, EIF4G2, CCDC194,
USHBP1, LPAR2, MRPS6, DZIP1, KISS1R, HACL2, NSMCE3, TUBB, TMEM178B, MARCKSL1, AP3B2, TMEM131L, MEF2D, POMGNT2, ELOVL5, CD8B2, SGK3, IQSEC1, ZNF717, FASN, PYROXD2, NRP1, MPPED2, SMYD3, SCAMP5,
GYS1, SH2D3C, B4GAT1, WNT10A, INTS6, ZNF124, ARPIN-AP3S2, CHSY3, TPM2, FAM86B2, SPHK1, CTDNEP1, LEFTY1, CHLSN, CYBA, NATD1, SPI1, MCOLN3, ANOS1, TLCD2, ESCO1, VTN, NME6, ZMYM2, LGI3,
NRCAM, SLX4, GRIN3B, KALRN, INCA1, PLEKHG4B, SCARF1, ENHO, SLC9A5, SURF1, MAN2B2, PHB2, CDK2AP1, PRKACG, MAFA, GCNT4, NEFL, SCYL3, IST1, PTGR3, CRTC3, PRR29, ADAT3, SETD2, USF2,
SHB, BBLN, CEBPG, POLN, HAUS3, GAMT, RNF111, BHLHA15, UPK3B, CALHM1, SLC35B2, EFNA2, LSM14A, EARS2, BEGAIN, EME2, CHSY1, SBK1, DNAH11, ZIM2, PEG3, TRIM65, VPS9D1, TNNI2, ZNF799,
PPP2R5C, PLIN5, FAM174B, FOXL2, CNOT4, ZC3H12C, SHANK2, KRI1, PADI2, OLFM1, CCNL2, HNF1A, SOX10, MLLT6, SLC66A1, GNAQ, MPZ, SHPK, ISM1, ENPP1, RUFY2, PDLIM1, PFKP, NAPB, SNX20,
SIPA1, KIF6, HGH1, RNF141, GJC3, SYN1, KRTAP4-8, ASH1L, EEF1AKMT4, L1CAM, HDGFL3, ABCB9, HSPA5, ADAM11, ASMTL, NAV1, PIGS, MAEL, WNT4, C2CD4D, CCDC106, REEP4, LTK, RAB4A-AS1, SSR4,
MMAB, OAZ1, GGCX, BCL9L, CIBAR2, GATA3, WBP1, DEGS2, OVCA2, PEX5L, BCAR3, DBNDD1, MAGED4, MAP3K9, MAFK, CNPY2, SORCS1, EVPLL, RIMS4, OGG1, PLK3, JUN, SOCS6, EHD4, ITPR2,
MARK3, CCDC122, TMEM11, TAPT1, WDR1, HTR7, TRIM35, ATP4B, MSL1, HMCN2, SPG7, NBPF8, PRMT3, INKA1, GLP1R, CRYGN, FNDC4, EPOP, FASTKD5, WRAP73, ANKS6, FAM120A, PPP2R2C, ABHD14A-ACY1, LMF1

Link: https://ncbi.nlm.nih.gov/gene/10664
